Gene set: HP_MILD_MYOPIA
Species: Homo sapiens
Database: MSigDB 2026.2.Hs, Human Phenotype Ontology
Description: Mild myopia. A mild form of myopia with up to -3.00 diopters. [https://orcid.org/0000-0003-0986-4123]
Exact source: HP:0025573

Members (10):
AHDC1 CFAP20 COL11A2 GNB3 H4C5 HYAL2 NRL OFD1 POGZ UBAP1L
